cone-rod dystrophy 6
Homo sapiens, Rat Genome Database disease ontology annotations

A cone-rod dystrophy that has material basis in heterozygous mutation in the GUCY2D gene on chromosome 17p13.1.

Identifier: DOID:0111011
Synonyms: Cone degeneration, autosomal dominant progressive; CORD6; RCD2; retinal cone dystrophy 2
Parent terms: is a cone-rod dystrophy; is a retinitis pigmentosa
Evidence codes: EXP inferred from experiment; IAGP association of genotype and phenotype; ISS sequence or structural similarity

Genes annotated directly (3):
- BEST1 (bestrophin 1): IAGP from ClinVar PMID:28492532
- GUCY2D (guanylate cyclase 2D, retinal): EXP from CTD; IAGP from ClinVar; IAGP from OMIM; 24 more
- KCNV2 (potassium voltage-gated channel modifier subfamily V member 2): IAGP from ClinVar PMID:25741868
